# Erythroid_progenitor_cell

Organism: Homo sapiens
Source: Enrichr library Jensen TISSUES
Set type: genes or proteins expressed in a tissue or cell type
Resource: http://tissues.jensenlab.org/

Genes (26):
- ARRDC1 (arrestin domain containing 1)
- KITLG (KIT ligand)
- GYPA (glycophorin A (MNS blood group))
- IL3 (interleukin 3)
- RHEX (regulator of hemoglobinization and erythroid cell expansion)
- GPHRB (golgi pH regulator B)
- EPO (erythropoietin)
- GATA1 (GATA binding protein 1)
- JAK2 (Janus kinase 2)
- TAL1 (TAL bHLH transcription factor 1, erythroid differentiation factor)
- RPS19 (ribosomal protein S19)
- NPTN (neuroplastin)
- STAT5B (signal transducer and activator of transcription 5B)
- STAT5A (signal transducer and activator of transcription 5A)
- GNG10 (G protein subunit gamma 10)
- ZNF317 (zinc finger protein 317)
- CSF3 (colony stimulating factor 3)
- DYRK3 (dual specificity tyrosine phosphorylation regulated kinase 3)
- GAB2 (GRB2 associated binding protein 2)
- KLF1 (KLF transcription factor 1)
- TFRC (transferrin receptor)
- TICRR (TOPBP1 interacting checkpoint and replication regulator)
- HBE1 (hemoglobin subunit epsilon 1)
- CD34 (CD34 molecule)
- KIT (KIT proto-oncogene, receptor tyrosine kinase)
- CSF2 (colony stimulating factor 2)
